# myf5

Organism: Danio rerio
Source: FishEnrichr library GO Biological Process 2018
Set type: genes annotated to a Gene Ontology biological process

Genes (10):
col6a1, desma, desmb, dnajb6a, dnajb6b, lamc1, pleca, pxna, tardbp, tardbpa
